microRNA set: positive regulation of endocardial cushion to mesenchymal transition involved in heart valve formation (GO:2000802)
Species: Rattus norvegicus
Database: miEAA, GO Annotations indirect mature

microRNAs (1):
rno-miR-203a-3p
